lipid biosynthetic process
Caenorhabditis elegans, Gene Ontology annotations

The chemical reactions and pathways resulting in the formation of lipids, compounds soluble in an organic solvent but not, or sparingly, in an aqueous solvent.

Identifier: GO:0008610
Synonyms: lipid anabolism; lipid biosynthesis; lipid formation; lipid synthesis; lipogenesis
Parent terms: is a lipid metabolic process; is a biosynthetic process
Child terms with annotated genes: fatty acid biosynthetic process (43); steroid biosynthetic process (19); isoprenoid biosynthetic process (10); ether lipid biosynthetic process (3); phospholipid biosynthetic process (104); glycolipid biosynthetic process (38); sphingolipid biosynthetic process (41); glycerolipid biosynthetic process (96); neutral lipid biosynthetic process (6); fatty acid derivative biosynthetic process (2)
Aspect: biological process
Evidence codes: IBA biological aspect of ancestor; IEA electronic annotation; IGI genetic interaction; IMP mutant phenotype

Genes annotated directly (4):
- cyp-31A2 (CYtochrome P450 family): involved in, IGI with cyp-31A3 PMID:19368796
- emb-8 (NADPH--cytochrome P450 reductase): involved in, IMP PMID:19368796
- cyp-31A3 (CYtochrome P450 family): involved in, IGI with cyp-31A2 PMID:19368796
- ads-1 (Alkyldihydroxyacetonephosphate synthase): involved in, IEA; IBA

Genes annotated directly: involved in, IEA (11):
- F53B1.2 (Sphingomyelin synthase-related 1)
- gba-4 (Putative glucosylceramidase 4)
- gba-2 (Putative glucosylceramidase 2)
- F49E12.10 (Fatty acid hydroxylase domain-containing protein)
- gba-3 (Putative glucosylceramidase 3)
- F35C8.5 (Cholesterol 25-hydroxylase-like protein)
- coq-1 (All trans-polyprenyl-diphosphate synthase PDSS1)
- drd-1 (Fatty acid hydroxylase domain-containing protein)
- fcmt-1 (Cyclopropane-fatty-acyl-phospholipid synthase)
- gba-1 (Putative glucosylceramidase 1)
- dhs-5 (putative oxidoreductase dhs-5)

Further genes annotated to more specific terms (198):
abhd-3.1, abhd-3.2, abhd-5.1, abhd-5.2, acl-1, acl-12, acl-2, acl-6, acl-7, acly-1, acly-2, age-1, art-1, arv-1, asm-1, asm-2, asm-3, atl-1, bckd-1A, bre-3, bre-4, bre-5, bus-24, C14B9.3, C32D5.12,
C56A3.8, cdgs-1, ceh-93, cept-1, cept-2, cgt-1, cgt-2, cgt-3, cka-1, cka-2, ckb-1, ckb-2, ckb-3, ckb-4, ckc-1, coq-2, crls-1, D1069.3, dgat-2, dgk-3, dgk-4, dgk-5, dgtr-1, dhcr-24, dhcr-7,
dhs-25, elo-1, elo-2, elo-3, elo-4, elo-5, elo-6, elo-7, elo-8, elo-9, ept-1, F10G8.9, F22F7.2, F30A10.3, F32D8.13, F33D4.4, F35C11.4, F36H9.5, F37B12.3, F49E12.12, F49E8.8, F52C9.3, F54D5.7, fasn-1, fat-1,
fat-2, fat-3, fat-4, fat-5, fat-6, fat-7, fath-1, fdps-1, figo-1, H32C10.1, hmgr-1, hmgs-1, hpo-8, hsd-1, hsd-2, hsd-3, hyl-1, hyl-2, idi-1, inos-1, inpp-4B, K07B1.4, lagr-1, ldp-1, let-767,
lfe-2, lias-1, lid-1, lipl-4, lpin-1, mboa-6, mboa-7, mlcd-1, mppe-1, mvk-1, ndab-1, ndab-2, pcyt-1, pcyt-2.1, pcyt-2.2, pgap-2, pgap-3, pges-2, pgs-1, pifk-1A, pifk-1B, piga-1, pigb-1, pigc-1, pigg-1,
pigk-1, pigl-1, pigm-1, pign-1, pigo-1, pigq-1, pigs-1, pigu-1, pigv-1, pigw-1, piki-1, pisy-1, pks-1, pld-1, pmt-1, pmt-2, pod-2, ppk-1, ppk-2, ppk-3, psd-1, pssy-1, pssy-2, R05D11.9, R10E4.9,
sbp-1, sms-1, sms-2, sms-3, sms-5, sphk-1, sptl-1, sptl-2, sptl-3, srdf-2.1, srdf-2.2, srdf-3, stdh-1, stdh-2, stdh-3, stdh-4, strm-1, sur-7, T01G1.4, T20F7.3, T23B12.5, T23G11.7, T27F6.6, T28F3.5, tmem-189,
ttc-7, ttm-5, ttx-7, unc-26, vacl-14, vps-34, W02F12.2, Y18H1A.11, Y22D7AR.6, Y34B4A.2, Y37E11AM.3, Y38F1A.8, Y48B6A.13, Y48E1B.17, Y50D4B.2, Y53G8B.2, Y62E10A.6, Y71F9B.2, Y71G12B.10, ZC8.6, ZK1251.3, ZK185.4, ZK792.7
